# sgk2

Organism: Homo sapiens
Source: Harmonizome dataset GeneRIF Biological Term Annotations
Set type: biological term
Association: gene-biological term associations from literature-supported statements describing functions of genes
Measurement: association by literature curation

serum/glucocorticoid regulated kinase 2. This gene encodes a serine/threonine protein kinase. Although this gene product is similar to serum- and glucocorticoid-induced protein kinase (SGK), this gene is not induced by serum or glucocorticoids. This gene is induced in response to signals that activate phosphatidylinositol 3-kinase, which is also true for SGK. Alternative splicing results in multiple transcript variants. [provided by RefSeq, Nov 2010] (NCBI Entrez Gene Database, 10110)

Genes (6):
KCND3 KCNIP2 NR1I2 SGK1 SGK2 SGK3
